Gene list: arrhythmogenic right ventricular dysplasia
Species: Homo sapiens
Database: Enrichr library OMIM Disease
Set type: genes associated with a disease
Resource: http://www.omim.org/downloads

Genes (13):
ARVD3, ARVD4, ARVD6, ARVD7, DSC2, DSG2, DSP, JUP, PKP2, RPSA, RYR2, TGFB3, TMEM43
